# ROCK2

Organism: Homo sapiens
Source: Harmonizome dataset Kinase Library Serine Threonine Kinome Atlas
Set type: kinase
Association: substrate-kinase associations from high-thorughput phosphoproteomics data
Measurement: protein phosphorylation by PSPA

Rho-associated, coiled-coil containing protein kinase 2. The protein encoded by this gene is a serine/threonine kinase that regulates cytokinesis, smooth muscle contraction, the formation of actin stress fibers and focal adhesions, and the activation of the c-fos serum response element. This protein, which is an isozyme of ROCK1 is a target for the small GTPase Rho. [provided by RefSeq, Jul 2008] (NCBI Entrez Gene Database, 9475)

Genes (100):
- CDKN1A (cyclin dependent kinase inhibitor 1A)
- NCBP1 (nuclear cap binding protein subunit 1)
- ZNF106 (zinc finger protein 106)
- CBARP (CACN subunit beta associated regulatory protein)
- SAP30L (SAP30 like)
- PPP1R11 (protein phosphatase 1 regulatory inhibitor subunit 11)
- KIAA1671 (KIAA1671)
- TP53RK (TP53 regulating kinase)
- BTK (Bruton tyrosine kinase)
- PRICKLE3 (prickle planar cell polarity protein 3)
- EMSY (EMSY transcriptional repressor, BRCA2 interacting)
- HEXIM1 (HEXIM P-TEFb complex subunit 1)
- WNK1 (WNK lysine deficient protein kinase 1)
- PLXNB1 (plexin B1)
- BRCA1 (BRCA1 DNA repair associated)
- KIF23 (kinesin family member 23)
- PLK1 (polo like kinase 1)
- KAT5 (lysine acetyltransferase 5)
- TRA2A (transformer 2 alpha homolog)
- PPP1R8 (protein phosphatase 1 regulatory subunit 8)
- PDE3A (phosphodiesterase 3A)
- PDE3B (phosphodiesterase 3B)
- H2BC3 (H2B clustered histone 3)
- SCAF1 (SR-related CTD associated factor 1)
- HEATR3 (HEAT repeat containing 3)
- TOR4A (torsin family 4 member A)
- DMXL1 (Dmx like 1)
- CREBZF (CREB/ATF bZIP transcription factor)
- THOC5 (THO complex subunit 5)
- CASKIN1 (CASK interacting protein 1)
- PBRM1 (polybromo 1)
- FRMD4B (FERM domain containing 4B)
- PELI1 (pellino E3 ubiquitin protein ligase 1)
- VASP (vasodilator stimulated phosphoprotein)
- SF3B1 (splicing factor 3b subunit 1)
- PIP5K1C (phosphatidylinositol-4-phosphate 5-kinase type 1 gamma)
- CENPA (centromere protein A)
- DEPDC5 (DEP domain containing 5, GATOR1 subcomplex subunit)
- PAK4 (p21 (RAC1) activated kinase 4)
- MYO3A (myosin IIIA)
- RACGAP1 (Rac GTPase activating protein 1)
- BAHD1 (bromo adjacent homology domain containing 1)
- TRPS1 (transcriptional repressor GATA binding 1)
- MVD (mevalonate diphosphate decarboxylase)
- SOX9 (SRY-box transcription factor 9)
- SRSF2 (serine and arginine rich splicing factor 2)
- PIGB (phosphatidylinositol glycan anchor biosynthesis class B)
- MICAL3 (microtubule associated monooxygenase, calponin and LIM domain containing 3)
- MLPH (melanophilin)
- CTDSPL2 (CTD small phosphatase like 2)
- PYGO2 (pygopus family PHD finger 2)
- DAPK3 (death associated protein kinase 3)
- GPR15 (G protein-coupled receptor 15)
- MAP3K11 (mitogen-activated protein kinase kinase kinase 11)
- RARG (retinoic acid receptor gamma)
- PREX1 (phosphatidylinositol-3,4,5-trisphosphate dependent Rac exchange factor 1)
- RNF111 (ring finger protein 111)
- CDR2L (cerebellar degeneration related protein 2 like)
- ATOSB (atos homolog B)
- SRRM2 (serine/arginine repetitive matrix 2)
- AURKB (aurora kinase B)
- GRK7 (G protein-coupled receptor kinase 7)
- TP53BP1 (tumor protein p53 binding protein 1)
- RARA (retinoic acid receptor alpha)
- STIM1 (stromal interaction molecule 1)
- CDCA2 (cell division cycle associated 2)
- CDCA7 (cell division cycle associated 7)
- DSP (desmoplakin)
- CHERP (calcium homeostasis endoplasmic reticulum protein)
- KCNN2 (potassium calcium-activated channel subfamily N member 2)
- ATRX (ATRX chromatin remodeler)
- ANKRD33B (ankyrin repeat domain 33B)
- PRKD1 (protein kinase D1)
- PRKD3 (protein kinase D3)
- AURKC (aurora kinase C)
- JMJD6 (jumonji domain containing 6, arginine demethylase and lysine hydroxylase)
- POU5F1 (POU class 5 homeobox 1)
- SETD1A (SET domain containing 1A, histone lysine methyltransferase)
- EI24 (EI24 autophagy associated transmembrane protein)
- SLX9 (SLX9 ribosome biogenesis factor)
- NELFA (negative elongation factor complex member A)
- TWIST1 (twist family bHLH transcription factor 1)
- MAP3K2 (mitogen-activated protein kinase kinase kinase 2)
- SETD2 (SET domain containing 2, histone lysine methyltransferase)
- NUMA1 (nuclear mitotic apparatus protein 1)
- UBE2O (ubiquitin conjugating enzyme E2 O)
- RALA (RAS like proto-oncogene A)
- GRWD1 (glutamate rich WD repeat containing 1)
- CDC25A (cell division cycle 25A)
- CLK1 (CDC like kinase 1)
- BAG6 (BAG cochaperone 6)
- SUN2 (Sad1 and UNC84 domain containing 2)
- SUN1 (Sad1 and UNC84 domain containing 1)
- SF1 (splicing factor 1)
- NHS (NHS actin remodeling regulator)
- CEP170 (centrosomal protein 170)
- LIMK2 (LIM domain kinase 2)
- LIMK1 (LIM domain kinase 1)
- DGAT1 (diacylglycerol O-acyltransferase 1)
- LARP1 (La ribonucleoprotein 1, translational regulator)
